Gene set: PMC5263239-mmc2.xls-THP-1 - MLL-AF9-Spreading Targets Gene Names 163 Unique KMT2A
Species: Homo sapiens
Database: Enrichr library Rummagene transcription factors
Study: PMC5263239
Set type: gene sets mined from supplementary tables of open-access papers
Resource: https://rummagene.com/

Genes (150):
- ABHD3 (abhydrolase domain containing 3, phospholipase)
- ADAM10 (ADAM metallopeptidase domain 10)
- ADCY9 (adenylate cyclase 9)
- ADGRL2 (adhesion G protein-coupled receptor L2)
- AGPS (alkylglycerone phosphate synthase)
- AHCTF1 (AT-hook containing transcription factor 1)
- AIG1 (androgen induced 1)
- AMD1 (adenosylmethionine decarboxylase 1)
- AR (androgen receptor)
- ARID1B (AT-rich interaction domain 1B)
- ARID2 (AT-rich interaction domain 2)
- ATP5F1A (ATP synthase F1 subunit alpha)
- BAZ1A (bromodomain adjacent to zinc finger domain 1A)
- BCL11A (BCL11 transcription factor A)
- BLVRA (biliverdin reductase A)
- CA2 (carbonic anhydrase 2)
- CAPN2 (calpain 2)
- CDC50A (cell division cycle 50 P4-ATPase accessory subunit A)
- CDK13 (cyclin dependent kinase 13)
- CDK19 (cyclin dependent kinase 19)
- CDK6 (cyclin dependent kinase 6)
- CEP170 (centrosomal protein 170)
- CHD2 (chromodomain helicase DNA binding protein 2)
- CHSY1 (chondroitin sulfate synthase 1)
- CISD2 (CDGSH iron sulfur domain 2)
- CMTM7 (CKLF like MARVEL transmembrane domain containing 7)
- CNST (consortin, connexin sorting protein)
- COL12A1 (collagen type XII alpha 1 chain)
- CPEB2 (cytoplasmic polyadenylation element binding protein 2)
- CPSF6 (cleavage and polyadenylation specific factor 6)
- CSMD3 (CUB and Sushi multiple domains 3)
- DGKH (diacylglycerol kinase eta)
- DIPK2A (divergent protein kinase domain 2A)
- DOCK8 (dedicator of cytokinesis 8)
- DR1 (down-regulator of transcription 1)
- DRC8 (dynein regulatory complex subunit 8)
- DYNLT5 (dynein light chain Tctex-type family member 5)
- ECHDC1 (ethylmalonyl-CoA decarboxylase 1)
- ELF1 (E74 like ETS transcription factor 1)
- ESYT2 (extended synaptotagmin 2)
- FAM78A (family with sequence similarity 78 member A)
- FAR2 (fatty acyl-CoA reductase 2)
- FBXO11 (F-box protein 11)
- FLT3 (fms related receptor tyrosine kinase 3)
- FOXN3 (forkhead box N3)
- FOXP1 (forkhead box P1)
- FOXP2 (forkhead box P2)
- GFI1 (growth factor independent 1 transcriptional repressor)
- GNAQ (G protein subunit alpha q)
- GPATCH11 (G-patch domain containing 11)
- HERPUD2 (HERPUD family member 2)
- IGF2BP2 (insulin like growth factor 2 mRNA binding protein 2)
- IL12RB2 (interleukin 12 receptor subunit beta 2)
- IRAK3 (interleukin 1 receptor associated kinase 3)
- IRS2 (insulin receptor substrate 2)
- JMJD1C (jumonji domain containing 1C)
- KLF3 (KLF transcription factor 3)
- LHX9 (LIM homeobox 9)
- LMO4 (LIM domain only 4)
- LRRC8C (leucine rich repeat containing 8 VRAC subunit C)
- LYN (LYN proto-oncogene, Src family tyrosine kinase)
- LYST (lysosomal trafficking regulator)
- MAP2K5 (mitogen-activated protein kinase kinase 5)
- MAP3K1 (mitogen-activated protein kinase kinase kinase 1)
- MAP3K5 (mitogen-activated protein kinase kinase kinase 5)
- MBNL1 (muscleblind like splicing regulator 1)
- MCOLN2 (mucolipin TRP cation channel 2)
- MED13L (mediator complex subunit 13L)
- MEF2C (myocyte enhancer factor 2C)
- MIER1 (MIER1 transcriptional regulator)
- MLLT10 (MLLT10 histone lysine methyltransferase DOT1L cofactor)
- MYB (MYB proto-oncogene, transcription factor)
- NCOA2 (nuclear receptor coactivator 2)
- NDUFC1 (NADH:ubiquinone oxidoreductase subunit C1)
- NEK7 (NIMA related kinase 7)
- NIN (ninein)
- NIPBL (NIPBL cohesin loading factor)
- NOTCH2 (notch receptor 2)
- NRDC (nardilysin convertase)
- PANX1 (pannexin 1)
- PAX5 (paired box 5)
- PBX3 (PBX homeobox 3)
- PCNX2 (pecanex 2)
- PDE7A (phosphodiesterase 7A)
- PHIP (PHIP subunit of CUL4-Ring ligase complex)
- PHLPP1 (PH domain and leucine rich repeat protein phosphatase 1)
- PLAC8 (placenta associated 8)
- POMK (protein O-mannose kinase)
- PSMA1 (proteasome 20S subunit alpha 1)
- PSMA6 (proteasome 20S subunit alpha 6)
- PTCH1 (patched 1)
- QKI (QKI, KH domain containing RNA binding)
- QPRT (quinolinate phosphoribosyltransferase)
- RAB2A (RAB2A, member RAS oncogene family)
- RABGAP1L (RAB GTPase activating protein 1 like)
- RANBP2 (RAN binding protein 2)
- RCSD1 (RCSD domain containing 1)
- REEP3 (receptor accessory protein 3)
- REPS1 (RALBP1 associated Eps domain containing 1)
- RNASEH2B (ribonuclease H2 subunit B)
- RREB1 (ras responsive element binding protein 1)
- RSRC1 (arginine and serine rich coiled-coil 1)
- RUNX2 (RUNX family transcription factor 2)
- SAMD13 (sterile alpha motif domain containing 13)
- SATB1 (SATB homeobox 1)
- SATB2 (SATB homeobox 2)
- SCAF11 (SR-related CTD associated factor 11)
- SENP6 (SUMO specific peptidase 6)
- SERTAD2 (SERTA domain containing 2)
- SHOX2 (SHOX homeobox 2)
- SIMC1 (SUMO interacting motifs containing 1)
- SLC22A15 (solute carrier family 22 member 15)
- SLC44A1 (solute carrier family 44 member 1)
- SLITRK5 (SLIT and NTRK like family member 5)
- SMARCA2 (SWI/SNF related BAF chromatin remodeling complex subunit ATPase 2)
- SMC4 (structural maintenance of chromosomes 4)
- SMCO4 (single-pass membrane protein with coiled-coil domains 4)
- SOCS6 (suppressor of cytokine signaling 6)
- STK10 (serine/threonine kinase 10)
- STK17B (serine/threonine kinase 17b)
- STXBP5 (syntaxin binding protein 5)
- SYNCRIP (synaptotagmin binding cytoplasmic RNA interacting protein)
- TBR1 (T-box brain transcription factor 1)
- TBX15 (T-box transcription factor 15)
- TCF12 (transcription factor 12)
- TEC (tec protein tyrosine kinase)
- TENT5A (terminal nucleotidyltransferase 5A)
- TLE1 (TLE family member 1, transcriptional corepressor)
- TNFAIP3 (TNF alpha induced protein 3)
- TNPO1 (transportin 1)
- TNRC18 (trinucleotide repeat containing 18)
- TP53BP2 (tumor protein p53 binding protein 2)
- TRHDE (thyrotropin releasing hormone degrading enzyme)
- TUBGCP3 (tubulin gamma complex component 3)
- TUT4 (terminal uridylyl transferase 4)
- UBP1 (upstream binding protein 1)
- UHRF2 (ubiquitin like with PHD and ring finger domains 2)
- UQCRH (ubiquinol-cytochrome c reductase hinge protein)
- UQCRHL (ubiquinol-cytochrome c reductase hinge protein like)
- USP25 (ubiquitin specific peptidase 25)
- VAV3 (vav guanine nucleotide exchange factor 3)
- VGLL2 (vestigial like family member 2)
- WDR27 (WD repeat domain 27)
- WNK1 (WNK lysine deficient protein kinase 1)
- ZBTB18 (zinc finger and BTB domain containing 18)
- ZC3H7B (zinc finger CCCH-type containing 7B)
- ZC3HAV1 (zinc finger CCCH-type containing, antiviral 1)
- ZEB2 (zinc finger E-box binding homeobox 2)
- ZNF516 (zinc finger protein 516)
- ZNF521 (zinc finger protein 521)
